basement membrane disassembly
Caenorhabditis elegans, Gene Ontology annotations

The controlled breakdown of the basement membrane in the context of a normal process such as imaginal disc eversion.

Identifier: GO:0034769
Parent terms: is a extracellular matrix disassembly; is a basement membrane organization
Aspect: biological process
Evidence codes: IGI genetic interaction; IMP mutant phenotype

Genes annotated directly (3):
- zmp-1 (Matrix metalloproteinase-A): involved in, IGI with him-4, cdh-3 PMID:15960981; IGI with cdh-3 PMID:15960981
- hlh-2 (Helix-loop-helix protein hlh-2): involved in, IMP (part of vulval development) PMID:21784067
- cdh-3 (Cadherin-3): involved in, IGI with him-4, zmp-1 PMID:15960981; IGI with zmp-1 PMID:15960981
